Set: HOXC10
Species: Homo sapiens
Database: Harmonizome dataset JASPAR Predicted Human Transcription Factor Targets 2025
Description: homeobox C10. This gene belongs to the homeobox family of genes. The homeobox genes encode a highly conserved family of transcription factors that play an important role in morphogenesis in all multicellular organisms. Mammals possess four similar homeobox gene clusters, HOXA, HOXB, HOXC and HOXD, which are located on different chromosomes and consist of 9 to 11 genes arranged in tandem. This gene is one of several homeobox HOXC genes located in a cluster on chromosome 12. The protein level is controlled during cell differentiation and proliferation, which may indicate this protein has a role in origin activation. [provided by RefSeq, Jul 2008] (NCBI Entrez Gene Database, 3226)
Link: https://ncbi.nlm.nih.gov/gene/3226
Set type: transcription factor
Association: target gene-transcription factor associations predicted using known transcription factor binding site motifs
Measurement: association by computational motif search

Genes (1322):
H4C15, H3C7, H2BC4, OR4F17, PMEL, ZNF268, ASDURF, ISY1-RAB43, ZNF17, SLC38A1, GJA9, FDCSP, OR4C16, PYROXD1, RGS18, GPR65, SPDYE8, COBLL1, EYS, OR4M2B, RAB33B, LINC02762, IL15, DDI2, CLEC2A,
NOBOX, CD163L1, OR52A5, TARP, RPN2, SGCG, PIGK, HOXA3, DSPP, GUCA1C, ARHGEF33, AMTN, OR2K2, LCOR, PTPRC, KRTAP6-3, OPN1MW3, TTR, GLMN, RGS21, VEGFD, ITFG1, GABRA1, OR56B2, MPP4,
GBP5, CLDN12, P2RY13, CLCA2, IMPG1, AGO3, DUSP28, FAM135A, FAM110B, C4BPA, OR4K15, KLHL15, OR5D14, THEMIS, PPP4R4, ZNF705A, CRIPTO3, TNFSF13B, PCNX1, OR2M7, TMEM207, TRDN, AFF1, APOL3, F13B,
LRRN3, POU2AF2, CLDN10, OR10G4, ANKRD37, SLCO1B1, DNM3, ARRDC3, NOX3, ABCA8, SRPRB, H2AC4, TCEAL6, IL18, FBXO34, GLYATL3, CEP44, CDC6, OR8H2, KNL1, NEK7, PCDHA3, DYNAP, GSTA5, PSMA7,
GALNT5, KDM5D, ADH1B, ADAMDEC1, VN1R2, EFCAB13, COL3A1, PM20D1, LANCL1, ZNF662, NEBL, GYPE, OR5K1, PCED1B, OR8G1, PINK1, TRPC5OS, NDUFS4, ZNF417, OR4N5, TMOD1, PCDHB4, IL2RA, CFH, ZNF664,
SELE, CPAMD8, CHIA, ZNF595, SAMD7, HMCES, KRT40, HOXA11, SPATA16, ASCL3, PCDHGB5, OR10A6, OR5AR1, SNRPN, TRIM6-TRIM34, OR5H6, CYLC2, NR2F1, ZBTB10, OIP5, MARCHF7, HAS2, MED20, LYRM9, EPRS1,
OR5K4, CD200R1, SHOC2, PTPRU, IL1A, BUB1, BUB1B-PAK6, YKT6, H2AC11, ADGRL2, SLAMF6, DRC8, CHORDC1, TLR7, ZBED1, DHRSX, ELMO2, AP2B1, POLR3B, NPIPB12, RRAD, ADAMTS6, OR6Y1, KRTAP6-1, TYW1B,
NOX4, SNAPIN, GLIPR1, ANGPTL3, ASCL4, IL2, CLCN3, COL28A1, RNF138, ZC3H11B, MICU3, EXO5, SIN3B, MROH9, ATP6V0D2, ANKRD12, STRADB, SLC25A36, ARAF, IFNA6, PLXNA4, PACRG, NOL6, IFNA14, MSANTD3,
HTR2B, SYNJ2BP, SYNJ2BP-COX16, FGF12, TFB1M, ATF6, GNE, PCDHA1, TTC21B, TIGD1, EIF4E2, OR4D6, NLGN4Y, HOXB6, STAMBP, CDH15, TGM3, ZNF225, ADAM20, COMMD3, SNX27, SLITRK6, PHOX2B, NPIPB11, PGAP1,
GASK1B, HOXB5, DYNLRB2, FCAR, CXCL10, PCDHGA5, GPR141, FMC1-LUC7L2, GDNF, RBM27, NAALAD2, DEFB128, BAAT, PCDHGA4, ZCCHC13, OR2T12, PEX39, ESCO2, SP8, IFIT1B, OR52E1, OR6C76, HERC3, LYRM1, GIMD1,
NPIPB3, NPIPB4, PKN2, PCDHA10, UGT2B10, ARRDC4, OR52J3, ZIM3, SNX11, SSUH2, ACSM3, IFNA7, HINT1, NUBP2, OR4L1, ALX1, SH3GLB1, SCPPPQ1, TRAK2, HDAC3, DNAJB7, OR4F6, CDC20B, ATP13A5, DSG4,
ACKR4, MYH8, KCNJ8, KRTAP19-4, NPIPB13, RIMBP2, KRT32, ZNF41, HOXD11, EIF3D, DCAF11, GPX2, MYH13, MBD3L4, STATH, TAFA4, ZFP37, PPIAL4E, DEGS1, MAPRE2, ZNF227, NFYC, KRCC1, FBXO8, CALM1,
IFNA10, FKTN, CDC73, IRAK1BP1, ZNF224, CCDC39, PIBF1, ZNF397, ADAMTS12, OR6C68, PCDHA7, MICAL2, LRRTM3, ZNF24, EIF1AY, PIK3C2G, BIRC6, CNIH4, ZNF718, OR4S2, KYAT1, DNAJB13, MUS81, HEPACAM2, SERPINI2,
ZDHHC23, ZNF479, NTS, YIPF4, OR12D3, CAPZA3, PLCZ1, PTHLH, HLA-DQA1, TUT1, MGAM, CENPS-CORT, HPGDS, SULT1C4, ANXA5, ANKUB1, SCGB1C2, RDM1, OR5B3, NDRG1, SPRR2F, RNLS, CRB1, IVL, CYP4A22,
SPDYA, CRISP3, GPR34, BRS3, FBXO28, LRIT3, TLR8, UBN2, SMIM23, RAPGEF3, ASB14, SRFBP1, AREG, LDHAL6A, OR2J3, KRT28, CLEC1B, DMXL1, CHRFAM7A, CLCF1, SPMIP7, OR10AG1, YY2, ZFHX4, VN1R1,
KLRB1, OR5T2, CPLX2, SPRR2E, CNGB3, PAPPA, ADH1A, TOX4, LURAP1L, SLC19A1, PLSCR5, DMAP1, OMG, ARSL, CORO7-PAM16, SLC38A3, TBC1D19, REEP3, OR5L1, PTP4A1, POLK, HAO2, SLU7, ATP23, CSTA,
CARD6, MYH2, GPR33, SCN3A, NEUROD6, PPP1R26, PLS1, OR5D18, RPS10-NUDT3, KIR3DL3, OCM2, HSFY1, ANGPT1, OR2L5, TNPO2, PCBP2, CSN1S1, ADH7, ABCA6, SIDT1, MS4A1, KLHL41, DEFB113, ABRAXAS1, IFNA13,
TTC14, ODAM, CDH6, OR52D1, ZRANB1, TEX50, ZNF260, SPRR1A, PTGR2, TCF7L2, ERCC1, P2RY8, OR4A16, CAPZA2, CUL4B, OR2M4, CHGB, WTAP, SEH1L, LRP12, OR5A2, WFDC11, GALNT3, PACRGL, RBM41,
DHRS9, LXN, IQCF5, SPDL1, MAN2A2, ITPR3, CALHM5, POFUT3, SPIRE2, DTD2, PWWP3B, BYSL, INSYN2B, CCR5, GPR32, OR8I2, KBTBD4, OVCH2, DTHD1, FOS, GNPAT, FSAF1, SF3B3, COG4, TJP2,
CCDC80, ECPAS, RALY, DUSP14, TRIM51G, SPACA3, CYSLTR1, SPINK7, KICS2, PCDHA12, BARHL2, ZFP30, CFAP276, ANO5, SLC13A1, ANO6, UBA5, TRIM64, MTUS2, APOD, CCDC81, RPL31, PPP4R3C, RNASE3, RNASE2,
CTSO, MRAS, H2AC6, SMR3B, OR14A16, KRT35, DPP3, COL19A1, TAF2, ZNF623, DPH3, ZNF98, CDRT4, ZNF723, MAP3K4, GLIS3, CALHM4, CTAGE15, PTPRA, ARHGEF10, SEMG2, HDLBP, TMEM230, FGA, KRTAP19-6,
KLHL6, ADAM21, HAVCR1, UBE2E3, FIBIN, MYL10, PCDHGA6, OXT, BNIP2, ZBTB33, LIPI, SRY, ARHGDIB, GTF2H4, ARMH2, OR5M3, NAV3, GRAMD1C, CFAP74, AURKB, LRRC8C, MICU2, TET2, ZNF765, NANOGNB,
SLITRK2, INO80B, CDH19, SHQ1, IBSP, TMEM165, ZNF621, DDX5, CD163, DEFB110, TRMT9B, EYA4, ZNF649, MT1HL1, ADGRE5, HSFY2, RPS26, KERA, MSTN, ANKRD22, BCHE, OR10A7, TOGARAM2, COX16, TAF7L,
KIAA1958, OR2AK2, SLCO1C1, ABCB5, TBPL1, TRIM67, GTSF1, SPDYE11, SPDYE12, BDNF, CCDC60, BIRC3, MPHOSPH8, RHOJ, TMX3, CCDC102B, CRACR2A, PMP2, RBMX, XCL2, OR1L8, ZNF83, OR2A7, SPTLC3, VPS13A,
ZNF541, TRMT11, PLA2G2A, MPHOSPH10, MCEE, MED11, CEP162, TDG, UQCC6, GATAD2B, ESPL1, SDHAF4, SLC10A5, KCNMB3, SLC38A9, OR4B1, LUZP1, IL17D, RPS8, BBS5, ITGB6, TMPRSS11A, SLC13A4, EIF5, COG8,
CCDC179, NKAPL, KATNBL1, H2BC5, COMMD3-BMI1, PPIP5K2, GIN1, IL12RB2, DUT, NXPE1, KIF11, IDE, PLPP6, CMKLR1, PTPRB, TMEM123, PCDHA6, STAMBPL1, EPGN, SENP6, BPIFB4, SPDYE13, ALDH16A1, PPIAL4G, PPIAL4H,
VIM, ATP11C, ATF4, ALDH1A1, RDH8, RELL2, OR6N1, TAB2, TMEM17, RAB6D, TMEM212, IL36A, ARHGEF19, SEPTIN4, TRIM38, SOS1, SPDYE17, CCDC83, IFNA17, IFNA16, LHFPL1, CHMP7, GRHL2, WDR5B, CDKAL1,
GNAT3, OR6C1, RASAL2, GABRB3, TFAP2B, WASF3, ATOH1, IFNA21, KIF20B, SLC35A5, RXFP1, RPL26L1, ANKS4B, PCP4L1, TXNDC2, OR5P3, DNAJC24, DCDC1, ZNF285, TMEM205, RAB3D, CDH26, DTX3L, GPRC5D, ZNF483,
OR8B8, IL22, ITGB1BP2, KAT14, G6PC2, CLDN25, DNAJC12, MAP9, PTPRZ1, ZPBP, H3C13, NRG1, PIGT, ESYT1, ZC3H10, SLC10A4, LRRC4C, CFAP299, JPT1, PARPBP, NUP37, SERPINA6, GCNT1, RNASE6, CP,
GPAM, NIF3L1, PRL, ASIC5, MRPS10, MGST1, S100A9, TECRL, CENPI, NEIL2, OR8A1, RADX, EBLN1, HEPH, LRFN3, MGAT5, PGAP6, IFNA4, MDFI, ZNF135, KLF7, NECAP1, H3-4, GORASP2, SOX4,
CDH12, FAM240A, OBI1, SLC44A5, FDXACB1, RTN4, FMO4, KRTAP27-1, PCDHA4, ZNF609, PITPNC1, KRTAP21-1, SLC1A4, TYRP1, PCDHA13, OR8K1, USP4, KCNRG, TMSB15C, RB1CC1, OR51Q1, ABCA9, CADPS2, CCDC34, NOXRED1,
KRTAP13-4, GALNT15, WNT10B, SPINK1, NFKBIZ, GPKOW, YY1, TASOR2, KLRK1, CMC2, DMTF1, NUDT19, NEB, VCX, DUS4L, FNDC7, OMD, MTMR1, OTX1, HHAT, SMIM10, MYH15, OR4Q2, SLC16A7, TCTA,
PMM2, TAF5, HSBP1, OLR1, MFN2, A1BG, DPPA4, PRAMEF7, CNPY3, CSNK2A2IP, KLRC2, CDCA4, TPO, DGKB, RAP1B, OR12D1, ZSWIM4, AKAP9, METTL4, NDC80, EIPR1, PRDM1, MDH1B, FASTKD2, PDHX,
FURIN, ERCC6L2, HDAC9, AIM2, ETV2, RHCE, GOSR2, ZMYND11, H2AC25, CDC37L1, IRF1, NRDE2, DEFB108B, OR1A2, PPARGC1A, PLEKHG7, MSR1, TFDP2, TIPARP, GATA1, ANKRD30B, ZNF532, MFN1, DYNC1I2, SERPINE3,
SOD1, NR2F2, SRGAP1, H1-4, CROCC, SYTL3, RPL3L, VDAC2, LSM4, H4C7, RASGRP3, OR5AC2, PCDHB16, ETDC, ATP1A4, ULBP2, ALDH1L2, WASHC4, FANCC, EVX2, GYS2, CYTL1, NTPCR, SLC25A46, ADAM28,
HYAL4, POLR3G, UGT2B28, SULT1C3, CCDC54, PYDC2, FBXL15, SLC24A5, PATJ, ZNF175, ERBIN, BTN3A3, PRRC2B, RHOT1, TRIML1, YIPF6, CTNNA3, SCPEP1, RPL39, CEACAM21, KRTAP13-1, POPDC2, SLC25A2, TFG, FOXD4L1,
CEP85L, MPZ, AMBP, RABGGTB, ITGA6, PRRX1, PDE8B, GABRR2, MBD3L2, EIF5AL1, SLC2A3, UTS2R, NUP35, CCDC61, LY6S-AS1, PCDHA11, GPHB5, PRKG2, CHAF1B, ZACN, DYNC2H1, PDPK1, SLC26A3, UNC50, COA5,
MOV10L1, LINC02610, ADCY10, OR2C3, CYP2A13, CCPG1, PIERCE2, ASB15, RPL22L1, KAT6B, ALDH8A1, FOXD3, PCDHA5, ARMC1, KIR3DL2, PLB1, OR4K14, PPP1R42, OR5D13, FUBP3, AOX1, POTEB3, GPR52, ZNF614, CIC,
CEMIP2, TRPM8, PAPPA2, HOXB3, COPS2, TMPRSS11D, GAGE12B, OR13H1, IL20RB, RBM25, PDE6G, SHPRH, CTSK, KCTD6, HPR, RAD52, ERC1, FUBP1, GIPC2, SLC15A5, FBN2, BLTP1, SEMG1, FPR2, GOLM2,
SKAP2, CCDC47, SLC25A31, NIP7, TBXT, ARMS2, BMP10, GABRP, CHCHD3, FGB, IZUMO1R, PDPR, TTC12, COL5A2, HLA-G, FOXD4L4, FOXD4L3, IFNGR1, PCYOX1, LYPLAL1, XCL1, SLF1, IPO4, PRIMPOL, DSCAM,
TSPY10, KRTAP20-3, SYT4, ARHGEF9, CCN6, FAM216A, RPS4Y2, TSPAN8, S100A7A, MRPL47, NDUFB5, FEM1C, GABRA2, CHAC2, BLOC1S4, MXD1, ASPN, PLA2G4A, ATF7IP, CIITA, ZNF875, PIGA, OR5AS1, NTNG2, SDAD1,
SPRR2B, PDCD2, DEFA5, OR1Q1, FGF7, FGG, ATP5MGL, EEF1A1, EPS8, KRTAP3-2, IL17RD, H2BN1, MTRFR, SLC22A10, ARL14EPL, GPC5, ZFYVE16, ARMC8, SPINT4, KCNK18, CHD9NB, ATXN7L3B, CCIN, IDS, ZKSCAN4,
ADGRF1, CLCA1, ZNF45, ABHD10, CREB3L1, RYBP, GPR158, MLLT10, CCDC13, HLA-E, ECM2, SMARCA2, MMS22L, OR2L13, SERF1A, SERF1B, PSMB1, SLC46A3, SELENOP, FTHL17, CHCHD1, RBM15, COPS5, OR52P1, DUSP19,
COL4A6, COL4A5, H2AC7, ZNF197, RNF10, DDX59, PGM1, ROS1, ACLY, ODAD4, FTO, CD1E, PRR23D2, FSHB, ERGIC3, OCRL, ZNF23, BAG3, GMNN, TBP, DEFB114, MIPEP, LRRC70, CRTAM, NUGGC,
SLC1A3, SPATA31D1, RHAG, STPG2, TMEM263, WIF1, SLC5A12, C1QTNF3, UBR4, LAPTM4A, DTWD1, FAM227B, IQCB1, BPNT1, SUMF2, MLC1, GPBP1L1, MED4, MUL1, CDH18, OR4C11, ZCCHC3, CDC42EP3, ETFRF1, DNAI7,
TEX11, KIFC1, SNRPG, GCLC, HSPA4L, MAT2B, MBOAT4, CLRN1, PIGG, ZNF721, NFIA, RGMB, RBSN, ARHGEF2, HHLA2, SLC35F4, SGCD, CCDC63, IAPP, MINDY2, NSMCE3, PRRC2C, HSPB2, BRIP1, BRMS1L,
MSMB, CFAP73, CRYGB, ZHX2, DDX19A, SERPINB12, PGK2, ROPN1L, JCHAIN, ZKSCAN2, TPH2, LHX8, SDC2, MYRIP, ACSM6, PTTG1, FBXO47, GOLGA6L4, NUBPL, MYH1, SLTM, OR2A2, SULT1B1, RXFP2, LRPPRC,
SERTM2, RAB21, FAM240B, CFAP91, BHMT2, TMEM182, SLC67A2, OR6C75, TARS2, ROBO2, CD200R1L, NUDT5, CDC123, ACE2, GIMAP8, DEFB104B, MMP10, CTNNB1, TAFA1, COL14A1, FCRL5, THNSL1, FAM184A, MBTPS2, SIRT2,
EPC1, SPRY1, DDX47, OR6B1, RPA3, LMO4, ST6GALNAC5, TAS2R42, ZNF691, OR2T5, TPD52, OR4D9, RAD51AP2, WASH8P, OR12D2, RAB43, KDELR2, ABITRAM, PPAN-P2RY11, CFHR4, PRORP, LDLRAD3, HMGCR, ETAA1, SYT12,
USP8, COX5B, ARHGAP15, SLC41A3, REG4, UGT8, TM2D1, RINT1, ALDH4A1, OGT, RPL10L, EHD1, GARIN6, CD300E, ANKRD7, FCHO1, UQCRC2, OR5V1, PRPF19, ADPRM, CILK1, MIA3, KDSR-DT, SLAMF7, EXOC6,
A2ML1, KLHL14, LEPROT, AIMP1, DHX36, SYCP3, MRPL40, UFM1, YBX1, TCEANC, ARIH1, OR1D5, SGPP2, TMEM132E, REPIN1, PCDHAC2, OR6C3, ZNF552, LGALS3, ARHGAP11A, ZNF701, SASH3, SLC30A9, SPAG1, TM4SF18,
PSMD14, CAVIN4, USP45, GPM6A, TRIM42, RPS6KA6, CHP2, COA4, PAAF1, NUCB1, ITGAV, RSPH14, IGF2BP3, LANCL2, SLC39A10, ATP6V1G1, SPATA17, TRRAP, WDR72, SPNS1, REDIC1, BOD1L2, CTSC, COX4I1, FYRD1,
TRH, CCNC, PRR19, SLC6A20, GPD2, SENP8, CDK15, NAA16, FOXO4, TMEM128, LOC105378220, KCTD20, HELLS, MRFAP1L2, ZNG1F, PLPPR2, DGAT2, CASC3, RIC1, OR8B12, DMRT3, FUNDC2
